# CEBPB (CCAAT enhancer binding protein beta)

Organism: Homo sapiens
Source: ChEA3 tissue library, skin
Content: genes co-expressed with the factor in samples of this tissue

Co-expressed genes (300):
CEBPD, PNPLA2, ZBTB7A, UBXN6, ZNF865, TOLLIP, TLE5, RNH1, EVI5L, LRP10, RNF187, TFE3, METRNL, FBRS, MAP7D1, LAMP1, SCX, SH3GL1, MAP1LC3A, CBARP, TRIM8, TNFRSF1A, ABHD8, GNB2, MAP2K2,
CNOT12, GRINA, C8orf82, ZDHHC1, DNAJB2, ZNF598, SDCBP2, PLCD3, AKT1S1, PINK1, UBALD2, MGAT4B, ITPKC, CLTB, IER5L, SDF4, GJD3, RRAS, SLC66A2, DVL1, PDLIM4, NUCB1, MAPKAPK2, DAPK3, A4GALT,
FKBP8, CHMP4B, HSPB1, GNA11, MAFK, EPN1, RAB11B, GIPC1, ZNF524, IL17RC, PWWP2B, FURIN, RELA, STK11, CPTP, ZNF358, CDC42EP1, PPDPF, KIF1C, TSR3, PHLDA3, CDC34, PLXNB2, EPS8L2, UBAP1,
HOMER3, AP2A1, BCL3, ZNF467, LYNX1, IER2, TMEM250, COL16A1, MIB2, SNX33, FTH1, PLEKHM2, TMEM259, NIBAN2, OPLAH, ZSWIM4, DEDD2, SRC, TSC22D4, CES2, VPS37C, MAPK7, MARK4, RAB35, ZFAND3,
SBNO2, KLHL21, MTSS2, GPC1, DLGAP4, JUNB, FZR1, KCTD11, MLLT1, DAB2IP, TRIM47, UBALD1, SCYL1, ZNF777, SCAMP4, SOD3, STUB1, ZER1, HSF1, UBE2J2, AC234582.2, WDTC1, SECTM1, MAF1, USF2,
H1-10, TRADD, COL6A2, PGLS, LOC440461, ARSA, STX5, CTDSP1, HEBP2, ADM, ARL8A, ABHD17A, TMEM79, YPEL3, IER5, CORO1B, PPP1R9B, GRN, ZFPM1, RARG, OTUD5, ST6GALNAC6, ELL, CDC42EP5, ADAT3,
ARL4D, PI4K2A, SCAF1, TICAM1, ATP6V0C, WIZ, PPP2R5B, DNAJC5, CRB3, SORBS3, BTBD2, ARHGAP23, CSNK1G2, FAM89B, CBX4, CEP170B, MAPK3, MMP24OS, RFNG, NFKBIL1, RAB5C, VASN, CDIPT, PLEKHF1, DRAP1,
MBD1, UBTD1, TNRC18, RNPEPL1, TRIP10, PEA15, RNF39, KEAP1, NAPA, SH3GLB2, TMEM129, OSBPL5, TNFRSF12A, PEX6, ABHD16B, TBC1D17, TPRG1L, MAPRE3, CD151, ULK1, WBP2, ADGRA2, ZNF787, PIM3, JUND,
ZBTB45, RPL28, RBM42, TMBIM1, SBF1, LRRC75B, ZBTB22, PLEKHM1, CDK11B, CHMP1A, CTDNEP1, BCL9L, DYRK1B, SLC25A23, FAM20C, TOM1, REXO1, CD81, CLIP2, TNIP1, ERF, KLK8, OVOL1, IRX4, COL6A1,
TEAD3, EPHB3, FHIP2B, WIPI2, SHARPIN, RP11-216L13.17, SLC2A4RG, RIN1, EVA1B, PML, MRC2, DUSP8, MED16, STAT6, LEMD2, TMEM127, AVPI1, MICALL1, RELB, GSK3A, ARPC5L, RAB3IL1, TPD52L2, MEF2D, FBRSL1,
AC005943.2, TPCN1, MKNK2, CCDC85B, RING1, ECE1, LOXL1, EHD2, CSF1, BRI3, ASS1, PIEZO1, RAB11FIP5, ZNF205, PLPPR2, ADRA2A, RBCK1, DOHH, NR1H2, PEDS1-UBE2V1, CRABP2, PPP1R18, TWIST2, JDP2, FBLN2,
GUK1, TMEM184B, GADD45B, SSBP4, MINK1, SIRPA, C1R, NBL1, CYB5R3, MGAT1, B4GALT2, HDAC5, SIX5, PHETA1, PRRG2, ATG2A, CDKN1A, GLIS2, LRRC73, CTU1, ANXA11, KLF16, CAPN1, DNAJB1, DUSP14
